Organism: Drosophila melanogaster
Source: Gene Ontology annotations
Aspect: biological process
Evidence codes: IMP mutant phenotype; TAS traceable author statement

Genes annotated directly (11):
- byn (brachyenteron): involved in, TAS PMID:9637912
- fog (folded gastrulation): involved in, IMP PMID:24222713
- htl (heartless): involved in, IMP PMID:15128660
- jeb (jelly belly): involved in, TAS PMID:11839291
- mthl1 (methuselah-like 1): involved in, IMP PMID:24222713
- pbl (pebble): involved in, IMP PMID:15128660
- pyr (pyramus): involved in, IMP PMID:19515694
- sfl (sulfateless): involved in, IMP PMID:10433902
- sgl (sugarless): involved in, IMP PMID:10433902
- sli (slit): involved in, IMP PMID:11326102; IMP PMID:2176636
- wol (wollknaeuel): involved in, IMP PMID:18403407

GO term: mesoderm migration involved in gastrulation
The migration of mesodermal cells during gastrulation to help establish the multilayered body plan of the organism.
Identifier: GO:0007509
Parent terms: is a mesodermal cell migration; is a cell migration involved in gastrulation; is a tissue migration; part of mesoderm formation
